N-acetyltransferase activity
Mus musculus, Gene Ontology annotations

Catalysis of the transfer of an acetyl group to a nitrogen atom on the acceptor molecule.

Identifier: GO:0008080
Parent terms: is a acetyltransferase activity
Child terms with annotated genes: aralkylamine N-acetyltransferase activity (1); arylamine N-acetyltransferase activity (4); diamine N-acetyltransferase activity (4); glucosamine 6-phosphate N-acetyltransferase activity (1); heparan-alpha-glucosaminide N-acetyltransferase activity (1); protein N-acetyltransferase activity (59); tRNA cytidine N4-acetyltransferase activity (1); mRNA cytidine N-acetyltransferase activity (1); 18S rRNA cytidine N-acetyltransferase activity (1)
Aspect: molecular function
Evidence codes: IBA biological aspect of ancestor; IDA direct assay; IEA electronic annotation; ISO sequence orthology; ISS sequence or structural similarity; NAS non-traceable author statement; TAS traceable author statement

Genes annotated directly (19):
- Naa80 (N(alpha)-acetyltransferase 80, NatH catalytic subunit): enables, IEA; ISO
- Esco1 (establishment of sister chromatid cohesion N-acetyltransferase 1): enables, ISS; IEA; ISO
- Nat8f1 (N-acetyltransferase 8 (GCN5-related) family member 1): enables, NAS PMID:11397015; IEA; IBA
- Nat9 (N-acetyltransferase 9 (GCN5-related, putative)): enables, IEA
- Ogt (O-linked N-acetylglucosamine (GlcNAc) transferase (UDP-N-acetylglucosamine:polypeptide-N-acetylglucosaminyl transferase)): enables, TAS PMID:10801981
- Naa15 (N(alpha)-acetyltransferase 15, NatA auxiliary subunit): enables, IDA PMID:10842358; IDA PMID:12888564
- Kat2a (K(lysine) acetyltransferase 2A): enables, IDA (has input Ccna2) PMID:20562830
- Nat8f2 (N-acetyltransferase 8 (GCN5-related) family member 2): enables, NAS PMID:11397015; IEA; IBA
- Nat2 (N-acetyltransferase 2 (arylamine N-acetyltransferase)): enables, ISO
- Sat2 (spermidine/spermine N1-acetyl transferase 2): enables, ISS; IBA; IEA; ISO
- Naa11 (N(alpha)-acetyltransferase 11, NatA catalytic subunit): enables, IEA
- Sat1 (spermidine/spermine N1-acetyl transferase 1): enables, ISS; ISO; IEA
- Naa10 (N(alpha)-acetyltransferase 10, NatA catalytic subunit): enables, IDA PMID:12888564; IEA
- Nat10 (N-acetyltransferase 10): enables, IEA; ISO
- Nat8f3 (N-acetyltransferase 8 (GCN5-related) family member 3): enables, NAS PMID:11397015; IEA; IBA
- Smarce1 (SWI/SNF related BAF chromatin remodeling complex subunit E1): enables, IEA; ISO
- Nat8 (N-acetyltransferase 8 (GCN5-related)): enables, NAS PMID:11397015; IEA; IBA
- Nat8f5 (N-acetyltransferase 8 (GCN5-related) family member 5): enables, NAS PMID:11397015; IEA; IBA
- Aanat (arylalkylamine N-acetyltransferase): enables, IEA

Genes annotated directly: enables, IEA; IBA (4):
- Nat8f4 (N-acetyltransferase 8 (GCN5-related) family member 4)
- Nat8f7 (N-acetyltransferase 8 (GCN5-related) family member 7)
- Nat14 (N-acetyltransferase 14)
- Nat8l (N-acetyltransferase 8-like)

Further genes annotated to more specific terms (51):
- Atat1 (alpha tubulin acetyltransferase 1)
- Mettl8 (methyltransferase 8, methylcytidine)
- Brpf1 (bromodomain and PHD finger containing, 1)
- Brpf3 (bromodomain and PHD finger containing, 3)
- Hgsnat (heparan-alpha-glucosaminide N-acetyltransferase)
- Crebbp (CREB binding protein)
- Kat6b (K(lysine) acetyltransferase 6B)
- Med24 (mediator complex subunit 24)
- Ing3 (inhibitor of growth family, member 3)
- Oga (O-GlcNAcase)
- Gnpnat1 (glucosamine-phosphate N-acetyltransferase 1)
- Naa20 (N(alpha)-acetyltransferase 20, NatB catalytic subunit)
- Kat6a (K(lysine) acetyltransferase 6A)
- Taf1 (TATA-box binding protein associated factor 1)
- Ing4 (inhibitor of growth family, member 4)
- Nat1 (N-acetyl transferase 1)
- Hat1 (histone aminotransferase 1)
- Taf9 (TATA-box binding protein associated factor 9)
- Jade1 (jade family PHD finger 1)
- Gtf3c4 (general transcription factor IIIC, polypeptide 4)
- Satl1 (spermidine/spermine N1-acetyl transferase-like 1)
- Jade2 (jade family PHD finger 2)
- Mcm3ap (minichromosome maintenance complex component 3 associated protein)
- Kat14 (lysine acetyltransferase 14)
- Atf2 (activating transcription factor 2)
- Cdyl (chromodomain protein, Y chromosome-like)
- Meaf6 (MYST/Esa1-associated factor 6)
- Kat2b (K(lysine) acetyltransferase 2B)
- Tada2a (transcriptional adaptor 2A)
- Naa30 (N(alpha)-acetyltransferase 30, NatC catalytic subunit)
- Naa60 (N(alpha)-acetyltransferase 60, NatF catalytic subunit)
- Usp22 (ubiquitin specific peptidase 22)
- Kat7 (K(lysine) acetyltransferase 7)
- Bloc1s1 (biogenesis of lysosomal organelles complex-1, subunit 1)
- Nat3 (N-acetyltransferase 3)
- Ep300 (E1A binding protein p300)
- Esco2 (establishment of sister chromatid cohesion N-acetyltransferase 2)
- Naa40 (N(alpha)-acetyltransferase 40, NatD catalytic subunit)
- Txnl4a (thioredoxin-like 4A)
- Gtf2b (general transcription factor IIB)
- Taf10 (TATA-box binding protein associated factor 10)
- Abhd14b (abhydrolase domain containing 14b)
- Ncoa1 (nuclear receptor coactivator 1)
- Clock (clock circadian regulator)
- Brca2 (breast cancer 2, early onset)
- Kat5 (K(lysine) acetyltransferase 5)
- Brd1 (bromodomain containing 1)
- Kat8 (K(lysine) acetyltransferase 8)
- Phf10 (PHD finger protein 10)
- Naa50 (N(alpha)-acetyltransferase 50, NatE catalytic subunit)
- Ncoa3 (nuclear receptor coactivator 3)
